Organism: Homo sapiens
Source: Enrichr library Enrichr Users Contributed Lists 2020
Set type: gene lists contributed by users
Resource: https://maayanlab.cloud/Enrichr

Genes (111):
ALDH1A3, ARRDC4, ASS1, AXIN2, BICC1, C3, CCBE1, CDH6, CGN, CHCHD10, CLDN3, CLU, COL28A1, COL8A1, CORO6, CSN3, CTNND2, CTSW, CYP26B1, DAB2, DCLK1, DOK7, DPYS, DTX4, EFEMP1,
ELF3, ENPP1, ERICH2, EYA2, FAM167A, FAM20C, FGF18, FGF5, FOXD1, FUOM, FUT4, FUT9, GDPD5, GPM6B, GRB7, HILPDA, HK2, HSPB2, IFITM10, IGF2BP1, IGFBP7, IGSF11, IL1A, KBTBD11, KCNJ2,
KLHL13, KLHL30, LDHB, LMCD1, LOXL4, LRRC32, LUZP2, MYH10, MYO1B, MYO5B, MYRIP, NFE2L3, NLRC5, NTN1, PADI1, PCDHGA9, PDE1B, PDGFB, PI15, PKHD1, PLCH1, PLVAP, PLXNB1, PPARGC1A, RBPMS,
REM2, RGS16, RIPPLY3, ROBO2, SARDH, SCN5A, SDCBP2, SH3TC1, SIRPA, SKAP1, SLC16A2, SLC26A9, SLC35F2, SLC4A4, SLC6A17, SLCO5A1, SORBS2, SP5, SPRR1A, STRA6, TBC1D9, TBXAS1, TMEM176A, TMEM176B, TMEM37,
TNIP3, TRIM54, TRPV4, TSPAN12, TSPYL5, UCP2, VANGL2, VGLL3, VTCN1, WNT7A, ZDHHC15

Set: aldh1a3 data, dataset: 2841315ac72b5c017e8d6d9c9890d34a
